# N-acetylgalactosamine-6-sulfatase activity

Organism: Mus musculus
Source: Gene Ontology annotations
Aspect: molecular function
Evidence codes: IEA electronic annotation; IMP mutant phenotype; ISO sequence orthology

Catalysis of the hydrolysis of the 6-sulfate groups of the N-acetyl-D-galactosamine 6-sulfate units of chondroitin sulfate and of the D-galactose 6-sulfate units of keratan sulfate.

Genes annotated directly (2):
- Arsb (arylsulfatase B): enables, IMP (part of dermatan sulfate proteoglycan catabolic process) PMID:24240681
- Galns (galactosamine (N-acetyl)-6-sulfatase): enables, IMP PMID:14583446; IEA; ISO

Identifier: GO:0043890
Synonyms: acetylgalactosamine 6-sulfatase activity; galactose-6-sulfate sulfatase activity; N-acetyl-D-galactosamine-6-sulfate 6-sulfohydrolase activity; N-acetylgalactosamine 6-sulfatase activity; N-acetylgalactosamine-6-sulfate sulfatase activity
Parent terms: is a sulfuric ester hydrolase activity
